Organism: Caenorhabditis elegans
Source: Gene Ontology annotations
Aspect: biological process
Evidence codes: IBA biological aspect of ancestor

Genes annotated directly (3):
- daf-1 (Cell surface receptor daf-1): involved in, IBA
- daf-8 (Smad protein daf-8): involved in, IBA
- sma-6 (Serine/threonine-protein kinase receptor sma-6): involved in, IBA

GO term: activin receptor signaling pathway
The series of molecular signals initiated by an extracellular ligand binding to an activin receptor on the surface of a target cell, and ending with the regulation of a downstream cellular process, e.g. transcription.
Identifier: GO:0032924
Synonyms: activin receptor signalling pathway
Parent terms: is a transforming growth factor beta receptor superfamily signaling pathway
